PC(18:1(11Z)/20:1(11Z))
Homo sapiens, Harmonizome dataset HMDB Metabolites of Enzymes

Link: http://www.hmdb.ca/metabolites/HMDB08077
Set type: metabolite
Association: protein-metabolite associations by manual literature curation
Measurement: association by literature curation

Genes (77):
ABCB4, APOA5, ARFGAP1, ATP10A, ATP10B, ATP10D, ATP11A, ATP11B, ATP11C, ATP8A1, ATP8A2, ATP8B1, ATP8B2, ATP8B3, ATP8B4, ATP9A, BDH1, CEPT1, CHKA, CHPT1, CLC, LCAT, LPCAT1, LPCAT2, LPCAT3,
LRAT, LYPLA1, LYPLA2, MOGAT2, PCTP, PCYT1A, PCYT1B, PEBP1, PEBP4, PEMT, PITPNA, PITPNB, PITPNM1, PITPNM2, PITPNM3, PLA2G10, PLA2G12A, PLA2G12B, PLA2G15, PLA2G1B, PLA2G2A, PLA2G2C, PLA2G2D, PLA2G2E, PLA2G2F,
PLA2G3, PLA2G4A, PLA2G4B, PLA2G4C, PLA2G4D, PLA2G4E, PLA2G4F, PLA2G5, PLA2G6, PLB1, PLCD3, PLD1, PLD2, PLD3, PLD4, PLD6, PLSCR1, PLSCR2, PLSCR3, PLSCR4, PLSCR5, PLTP, PNPLA6, PTDSS1, SCGB1A1,
SGMS1, SGMS2
